cell-cell recognition
Canis lupus familiaris, Gene Ontology annotations

Cell recognition between cells. May involve the formation of specialized cell junctions.

Identifier: GO:0009988
Parent terms: is a cell recognition
Child terms with annotated genes: immunological synapse formation (2); sperm-egg recognition (31)
Aspect: biological process
Evidence codes: IEA electronic annotation

Genes annotated directly (1):
- ST6GALNAC6 (ST6 N-acetylgalactosaminide alpha-2,6-sialyltransferase 6): involved in, IEA

Further genes annotated to more specific terms (33):
A0A8I3MHS7, A0A8I3N5K8, A0A8I3NU22, ADAM18, ADAM1A, ADAM2, CD6, CD9, DCST1, FER1L5, FETUB, FREY1, IZUMO1, IZUMO1R, LOC119875695, LOC119877581, LOC475575, LOC476816, LOC482849, LOC607729, LOC609612, PRF1, PRSS55, SPA17, SPACA4,
SPACA6, TEX101, TMEM81, ZP2, ZP3, ZP4, ZPBP, ZPBP2
